oxidoreductase activity, acting on paired donors, with oxidation of a pair of donors resulting in the reduction of molecular oxygen to two molecules of water
Danio rerio, Gene Ontology annotations

Catalysis of an oxidation-reduction (redox) reaction in which hydrogen or electrons are transferred from each of two donors, and molecular oxygen is reduced to two molecules of water.

Identifier: GO:0016717
Parent terms: is a oxidoreductase activity, acting on paired donors, with incorporation or reduction of molecular oxygen
Child terms with annotated genes: acyl-CoA desaturase activity (3); sphingolipid delta-4 desaturase activity (1); sterol desaturase activity (1)
Aspect: molecular function
Evidence codes: IBA biological aspect of ancestor; IEA electronic annotation

Genes annotated directly (4):
- fads2 (fatty acid desaturase 2): enables, IBA
- fads6 (fatty acid desaturase 6): enables, IBA
- scd (stearoyl-CoA desaturase (delta-9-desaturase)): enables, IEA
- scdb (stearoyl-CoA desaturase b): enables, IEA

Further genes annotated to more specific terms (2):
- degs2 (delta 4-desaturase, sphingolipid 2)
- zgc:92275 (zgc:92275)
